# PITX3 (paired like homeodomain 3)

Organism: Homo sapiens
Source: ChEA3 tissue library, retina
Content: genes co-expressed with the factor in samples of this tissue

Co-expressed genes (300):
C5orf46, XTBD1P3, FDCSP, CDKN2B, AC012512.1, SLC22A3, COL5A1, AC136616.2, CSN3, COL4A2, RP5-991C6.2, CXCL6, ANGPTL4, CYP1D1P, COL4A1, LUM, AC006987.5, FAM90A23, ATP5PBP6, TNFRSF10C, FIBCD1, FTH1P27, RP11-341B24.3, CYP4F36P, AC208162.1,
AC225828.1, AC254847.1, HMCN1, ATP6V1G1P3, IGKV1D-12, P3H2, PAGE3, TXNDC5, RP11-320J16.1, SIK1, MAMDC2, OR2I1, LIMK2, RFLNA, AC009517.2, LYPD6B, CTB-47B8.1, CCL2, RASL11B, ACTBL2, EPYC, TENT5A, LAMA1, COL26A1, PAPPA,
ADAMTS15, CPA4, BPIFC, RIPPLY1, CLDN6, GKN1, PPIC, RP11-613E4.4, CTC-507E12.1, NRK, CCN2, EDEM2, CENPVL3, ITGA11, LRRC17, MXRA5, AKAP14, NPPB, BBC3, FKBP10, DIO3, COL1A1, IGFBP2, DNAJB11, STK38L,
FBN2, HSPE1P9, PTK7, COL11A1, AC090018.1, POSTN, NPR3, RBM24, RP1-15D7.1, FSTL3, SYNPO, PCDH10, COL4A4, PABPC4L, NOTCH3, PCED1CP, RP11-440D17.5, SELP, MSC, NKAIN4, AK4P1, ID3, SPSB1, EDN2, ALPK2,
GPC6, P3H4, MDFI, EDN1, RAB44, SPARC, PDGFRL, TMEM92, ADSS2, MCHR1, ID1, RP11-1059L18.1, COL7A1, RP1-273G13.1, IGFBP7, BMP1, AC005077.5, RPL24P8, PF4, SLC12A8, VKORC1, AC009133.22, OOSP1P2, PBXIP1, POGLUT2,
RP11-544M22.13, PTGFRN, ATP5F1AP4, CHPF2, GATA6, KRT7, CTB-60B18.22, FSTL1, SSC5D, NRP2, COLGALT2, F11R, P4HA2, DDR1, COL4A5, KNOP1P5, PPAN-P2RY11, NOMO2, PLOD1, IZUMO1R, ADAM19, CCL7, RP11-541E12.1, ADAM23, RP1-172N19.3,
RP13-24G8.2, PLA2G15, TSPAN2, LOX, TMED9, TNFRSF10D, RP5-1061H20.3, PON2, PLA2R1, LRPAP1, KCTD11, SPINT1, CICP11, CLSTN2, TSLP, HSPG2, MRC2, FTLP16, RP11-120I21.3, C5orf52, SUMO2P13, XXBAC-BCX360G3.2, XXBAC-BPG541D20.6, XXBAC-BPG554J19.2, MAN1B1,
FKBP7, SMAD7, EPPK1, SMIM2, RP3-419C19.2, MMP23A, ATOSB, CICP23, DMRTB1, PDIA6, CTD-2666L21.3, KB-226F1.4, RSPO3, INPP5D, ERGIC1, GDE1, COL5A2, PRAG1, LAMB1, MYDGF, SUCO, FRAS1, MFAP2, ANTXR1, GASK1B,
PAGE4, PIDD1, CCDC166, RP11-483E23.4, CHSY1, ALDH1B1, FBN1, DLX3, LTBP3, ELOBP1, NFE2L3, NXNP1, MMP24, LGMN, CHPF, ZNF469, SH3PXD2A, XXYLT1, RP11-416N13.1, RP11-89K18.1, EFNA4, MMP11, UBE2H, ODAM, PAPSS1,
WNT5A, KRT19, RASSF9, MICA, PDIA3, PTGIS, ADAMTS7, AMD1P1, IER5L, NOMO1, P3H1, ARSI, HTR7, LOXL1, SHC3, RP11-392E22.3, FKBP14, CDKN1A, MANBA, TSHB, CST6, LY6E, GALNT2, CNN1, MOGS,
SERPINH1, RP3-407E4.4, RP11-65B7.2, OR5BT1P, GLB1, SELE, UBA52P5, DDOST, RP11-81M19.3, QPCT, CTSZ, PDIA4, NUFIP1P1, EGFL7, AC004129.7, DACT1, AMTN, LIMS4, ACTA2, HSP90B1, THOC3, RP11-511B7.1, ZNF503, TCAF2P1, CH17-262O2.2,
EXT2, TAGLN, PRR25, PDLIM4, MSX2, BAMBI, AC093166.1, CAP2, FKBP11, UBTFL5, LENG9, RP11-267D19.2, PROC, CERCAM, HIGD1AP11, CALD1, ZSWIM5P1, TM7SF3, RP13-254B10.1, KCNC3, TAF7L, FTLP17, SWI5, CDKN2A, IDUA
